Phenotype: discal wing cell
Species: Drosophila melanogaster
Database: FlyBase phenotype annotations (phenotypic class, or the anatomical structure affected)
Description: Distal part of the wing cell (intervein) region proximal to the posterior cross vein and bounded by L3 and L4.
Identifier: FBbt:00004779
Synonyms: discal medial cell
Parent terms: is a wing cell; part of second basal and discal wing cell

Genes whose perturbation gives this phenotype (3):
- fu (fused): fu<52> PMID:15726444; fu<RX2> PMID:15726444
- gbb (glass bottom boat): gbb<1> PMID:9636086; gbb<4> PMID:9636086
- sax (saxophone): sax<5> (somatic clone) PMID:19620392
